Organism: Homo sapiens
Source: GTRD 20.06 (part 6 of 6)
Method: at least one ChIP-seq meta-cluster of the factor in the promoter, -1000 to +100 bp from the transcription start site

Bound genes, continued:
VKORC1, CDCA2, ADCK5, VCPIP1, FOXJ3, SOX18, TNFAIP1, ALG12, FEM1AP3, CYTL1, TMEM92, SLC66A3, DBIL5P, SLC11A2, VPS35, TBC1D22A, ENSG00000281273, RGMB-AS1, ZNF785, MAP3K7, SLC6A14, ENSG00000270874, FRY, ENSG00000234699, ANKRD27,
PLA2R1, LAMA5, ENSG00000258658, PIERCE2, SRARP, PDK1, SLC30A6-DT, Z93241.1, MTMR2, WTAPP1, MPST, SMNDC1, IL17D, TNIP1, HLCS, LINC03100, ZFAS1, KIN, SH3GL1, CRY2, SLC48A1, LINC02762, PET117, ZNF343, CHN2,
DYNLT2, AL355870.1, ALKBH3-AS1, ZNF646, AFF4, ENSG00000260914, SNAP23, LRRC8C-DT, CDIPT, MAP4K3-DT, ENSG00000271918, GDI2, KDM5B, ZNF407-AS1, TCEANC, RECQL4, B4GALT7, APTR, FAM219A, ERVK3-1, PTK6, ENSG00000277072, LARS1, MOSPD2, SPOPL,
XRCC4, HSPB8, DCLRE1B, CABP1, HNRNPC, KHSRP, IDH3G, FAM81A, SIRT4, DBF4B, PHC2, TMEM161A, C1orf52, MED28-DT, ENSG00000260000, ENSG00000267477, CTSV, ARID5A, RRS1-DT, DLGAP2, SAP30, CALB2, C1orf53, MTMR14, ENSG00000251026,
STX12, ENSG00000251249, OSBPL1A, MCTS2, SGSM2, SFSWAP, DCAF17, ING1, AK4, MRPS12, SNORA57, AHRR, LINC03143, ENSG00000280129, CPLX2, H3C11, PFKM, BAIAP3, ZNF484, STK25, MIR4437, WDR41, PYGO2, CZIB-DT, ENSG00000269139,
FBN1-DT, STON2, CLN6, SMARCA2, SBK1, ENSG00000240216, ADAT2, EIF6, GAREM1, NPC2, MRPL28, STX5-DT, CAD, ZFPL1, RAB34, FZD2, BFSP1, MIR4289, QPCTL, DTNB, SCN8A, INO80B-WBP1, ATPAF2, SLC25A12, AC114956.1,
ZNHIT2, DHX37, KIAA0232, USP38-DT, TEFM, ENSG00000228274, NME6, CDKN2A, ATAD2B, TUB, SNRNP35, SEMA5A, PPIG, SHISA4, FEM1B, TIMM10, FCHSD2, PHC1, SEC22A, ADAP1, OIP5, SLC25A3, TBCCD1, NF2, SNRPN,
ING2-DT, IKBKB-DT, FMN1, RPS6KB2, WDR18, LY6S-AS1, COX15, RAG1, SART3, SLC25A10, HIRIP3, TSNARE1, RNF213-AS1, ENSG00000280242, PFKFB3, USP22, ANKRD53, DBP, ENSG00000249741, DKK1, SNRPA, ARHGEF10, ENSG00000258290, TPM3P9, CPLANE2,
AC016027.1, MAN2A1, MMP19, TMEM11, LINC03065, MTERF2, ENSG00000276991, MIR4638, IRX3, ENSG00000283143, AC104187.1, LDB1, SQLE, ARHGEF19, COA3, KCNIP2, RNU12, LINC02093, MLF2, MIOS, GLRX2, C10orf90, COASY, CHCHD10, KIAA1191,
TRMT61B, BRWD1, R3HCC1L, HSP90AB1, LRRCC1, ENSG00000218996, ENSG00000249679, CLSPN, AGK, ITPRID2, ADAMTS6, EIF4G3, ENSG00000260101, OSBPL7, ZNF385D-AS2, HOMER3, AP1AR, NOL3, GTF2A1-AS1, SPRYD7, CAPS2, AL353801.3, C11orf52, UBALD1, USP33,
HERC5, SRXN1, THBS3-AS1, PHYHIP, DPP9, MIER1, ENSG00000230121, U47924.2, ZBTB44, BNIP3P1, URB1, TNFAIP8, RPL22, ABCG2, RIGI, DPP8, ENSG00000260806, PRSS47P, DDX56, SLC39A7, IKBKG, PAICS, DCP1A, ENSG00000226419, MAD1L1,
S100A11, AL031665.2, PSTK, ZNF674, LINC02511, MED26, AC008897.2, THRAP3, TMEM128, INPP1, LL0XNC01-250H12.3, LINC01820, GRK6, FAM8A1, CCDC61, ENSG00000224669, FHOD1, SNHG28, MIR9-3HG, ENSG00000262001, ASRGL1, ATP6V1C1, SETD2, SATB2-AS1, FAM131B,
NAT8, AL449266.1, LINC02722, ENSG00000234193, SSH3, BICRA-AS2, FUNDC2, GOLT1A, ENSG00000260774, ACACA, SEC24B-AS1, RNF214, ZNF354C, FPGT-TNNI3K, FZR1, ENSG00000259531, MED8, JMJD1C, PIM3, ENSG00000276089, EPC1, C14orf93, TMEM179B, CAMTA2, TDRD15,
ETNK2, ZNF496, UGT8, MANEAL, KPNA5, PRPF38A, CKAP2L, RPL27A, NASP, AP001363.2, DUSP22, NFYB, BBC3, FAXC, ENSG00000253257, COG7, AP003068.1, MRPS18A, SNURF, PCSK1, SHISA5, RSL24D1, DOCK5, TRAPPC2L, RNU6ATAC,
GRM1, USP39, HMCN1, PLBD2, EPB41, FUT6, ENSG00000228737, JUND, AC025048.1, SMIM30, ENSG00000230216, FZD3, VWA5A, SERINC5, XRN1, EIF3A, CEP76, FAM174A-DT, ENSG00000226803, LRTM1, LIX1L-AS1, MINDY4, SERP1, AC099541.1, PSIP1,
ENSG00000279799, PARP1, ENSG00000137843, UTP25, LOC102723324, MAU2, TSN, GRB2, DIMT1, MIR5696, ENSG00000283299, AC015712.1, TFF1, TBC1D8, NRIP3-DT, MLLT6, FBXO3, SPESP1, ENSG00000236053, RFX2, AL121906.1, DOCK11, PSME2P3, MRPS18C, NDUFAF6,
LOC124900439, LINC01572, ENSG00000264404, SNORD84, TBCK, LOC124905013, MTIF3, TTLL13, SUSD1, CCDC138, DPY19L3-DT, IDH3B, RGPD2, ENSG00000276530, NUP62, LMTK2, DLL4, DNAH11, BMI1, CIAO2B, DEPDC1B, AC117394.2, ENSG00000283208, SH3TC2-DT, HLA-J,
RN7SL685P, SETBP1-DT, NXT2, POLR3B, AXIN1, KIRREL2, GGTA1, POLL, MRPL48, EPOR, ENSG00000254552, RPL35AP17, TMEM51, TNFRSF10A-DT, KCNH4, SURF2, AC074135.2, PAGR1, PLCB4, IGSF11, LRRC37B, ATP6V1G2-DDX39B, ICAM5, IRF2BP1, ENSG00000142539,
BMS1P4-AGAP5, MYBBP1A, CLN8, CMC2, PRPF8, EIF1, ENSG00000245694, ROMO1, C10orf95-AS1, SRSF11, SLC25A40, INAFM2, SMAD2, EPG5, DUT-AS1, LOC100505942, WNT5A, MAP3K7CL, NFE2L2, BIRC5, PRDM4, MGAT5, NUDT11, GXYLT2, ZG16B,
FN3K, LBX1, TIFA, MRPL53, UBA3, POLR3H, MFSD12, SRGAP3, ENSG00000224260, ABAT, AC011462.2, CD2BP2, ABTB1, RBM11, GTPBP3, RDH10, WIPI1, ZNF112, RFK, CNGA1, S1PR4, PBX3, CSNK1G3, DNAJC11, ARPP21,
ZSCAN16, LSS, NFX1, CCNB1, EMILIN2, PRND, RPS8, AL139286.2, ADH6, ENSG00000188086, ENSG00000224963, ENSG00000144785, ENSG00000247317, SRPRB, TTI1, SAR1B, CCAR2, PXN-AS1, TMEM14B-DT, TAF3, HOXB7, EIF2S1, TOM1, Z99943.1, GTF2H3,
MAFK, MLYCD, SSBP2, STRBP, YARS1, RNF150, INSL6, MIR429, PAQR5-DT, MTCL1, NR4A3, TMEM94, THBS3, UBQLN1-AS1, CRLF3, GPS1, RN7SL555P, MARS1, MIR584, PPP1R37, UBE2Q1, TEX56P, PRIMPOL, ATP2B4, ZNF155,
CCDC25, ZC3H12D, ENSG00000269646, TYMS, AL603840.1, CAPNS1, WAPL-DT, ANAPC4, LOC105372295, SCARF2, ARHGAP22, ENSG00000238266, C11orf65, ARNT2, KIAA1328, CRIM1, PCAT19, NPHP3-ACAD11, PNPLA3, AC093249.2, LINC01152, LINC02897, NDRG4, NRP1, PFDN4,
LOXL1-AS1, PRPF18, ENSG00000258128, C5AR1, GPR39, CRYBB2P1, PRAME, MMD, HNRNPUL2-BSCL2, AC108449.3, LINC02709, BSG, TSPAN6, LIPT2-AS1, C3orf86P, SRRM1, GGH, DNPEP-AS1, CDK2AP1, ENSG00000230124, CXorf38, WDFY3, ENSG00000229498, LOC124904613, VWA3B,
ENSG00000283201, BLOC1S3, SERTAD3, CENPU, TBL1X, ADAM11, DPY19L2, ENSG00000228293, HNF4A, AAMP, RSPH9, POPDC1, MGMT, PRKG2-AS1, AC245014.3, TMEM184C, APOA1, SYT5, OSBPL10, ENSG00000268784, ENSG00000241661, VIPAS39, AC012615.1, HSH2D, LINC00466,
L3HYPDH, SFXN4, SCG5, COL5A1, BATF2, ENSG00000227589, EML4, DCK, R3HDM2, TMEM218, CD302, RDM1, WDR91, LRRC31, SPECC1, TAF4, TYW3, TIMM50, HELT, HSD17B10, MANSC1, KRT34, AKIRIN1, ATP5MF-PTCD1, ENSG00000261691,
SUV39H2, TAF7, DPF3, ENSG00000250999, RPL21P43, TMEM200A, COPB2, EIF2A, PHF11, ZNF20, TAF9B, SERPINB8, ERMP1, EFNB1, ZFAND2B, NDUFA11, TBC1D17, ZNF862, MEX3B, GYS1, VPS33B, SCUBE3, MPIG6B, RNF139-DT, CHAMP1,
AC104002.3, AC024575.1, MED31, MAP1S, MRPL51, REL, MZF1, RNU6-1131P, PRDM6-AS1, IL11, ANO9, RNASET2, TMEM170A, INIP, SGF29, ENSG00000245468, SLC17A7, GLRB, ATM, PAQR8, CA13, PBDC1, FANCG, PNRC2, FEZ2,
SYNE3-AS1, ENSG00000259641, FUS, ZFC3H1, GABARAP, SAA4, ACTR1B, PCDH9, ZNF2, JMJD4, AC134312.6, ERBB2, WDR36, ZNF473, SLC12A2-DT, COX6A2, PLPP5, APAF1, ENSG00000231744, H2BC8, CC2D2B, CTSH, PNP, ENSG00000253666, TBC1D9B,
ENSG00000213999, ENSG00000283189, RAB20, LDB2, ENSG00000280152, ZFR2, ZBED5-AS1, WDR73, AC074050.2, RPS3A, ENSG00000228125, OGDH, TAF13, CPSF7, GAS6-DT, PSMA3, TMEM175, GATM, DYNLT4, GATA2, KCNJ15, RBBP4, SANBR, ANK3, AL136131.3,
LOC100287290, SLCO2A1, ENSG00000255507, TTC23, ANKRD17-DT, AP002761.4, PRKAB2, TNFRSF10A, TUBA1C, PDS5A, COTL1, MED4, USH1G, EEF2KMT, CRBN, GLUD1, LOC101927018, UFD1, AC114271.1, AC009309.1, GARS1, DCAF1, RAB3D, ENSG00000259467, FASTKD4,
POMP, ZBTB4, HNRNPH1, NDUFS7, ENSG00000225585, HABP4, CFB, ENSG00000257839, FBXL2, RPS27AP4, TAPBP, MYCBP, AHI1, GABPB1, KALRN, ENSG00000241990, ERLN, GRWD1, MBD3, ANKRD13D, POLR2G, PUM2, UGT2B7, AC093677.2, ENSG00000234509,
ABCB7, TMEM132A, CARS1, MTX2, OTUD7B, ENSG00000254732, CREB3L4, ADH5, C1RL-AS1, POFUT2, SAC3D1, MSANTD2, LTBP4, RAB2A, TPK1, MAP3K13, AC243585.2, KRT18P64, ENSG00000283234, MEIS1, AL008733.1, FBXW9, AREL1, TMEM170B, MPG,
E2F8, ZNF45, TSNAX-DT, ABCB6, DHX15, ENSG00000258017, NRN1L, CDC34, INHBA, CNBP, MCF2L, OBSL1, DNAJB1, SMARCB1, MIA3, IL40, ENSG00000241318, C10orf143, RAB3IP, SCAF11, KCNK4, SIX4, CHPT1, EEF1A1P23, RRP1,
MIXL1, COQ7-DT, RNF103, TRMT44, DNAJA2, MALT1, CCDC102B, IGF2BP2, SESN1, ENSG00000225365, KEAP1, CD63-AS1, CAGE1, AC245140.2, AC090527.3, ITPR1, SPATA13, ERCC8, SCAMP1-AS1, MDC1, MIR8059, CTAGE11P, OTUD6B-AS1, ATXN7L3, LINC01506,
CYP2U1, UQCRC1, ITIH1, ENSG00000254678, DTL, ENSG00000237854, ENSG00000228485, ENSG00000238123, RBMS3, TAPT1, ENSG00000267282, ECHDC1, NCOA1, CCNYL1, HYOU1, MTX1, SAMM50, SAP18, FKBP4, SERPINB7, TUFT1, LOC124900217, AKT1S1, SAP30BP, BCR,
CCND2, IQCK, TBKBP1, AC123595.2, TGIF2, ENSG00000212127, LINC01686, MAPT, ENSG00000259353, AC135050.3, ANKRD20A5P, N4BP2, CELF6, LINC01485, AC004825.2, UBE2I, CACYBP, AC026691.1, TSKU-AS1, ZNF697, SH2D7, ECI2-DT, MND1, EDEM3, STX18,
TBC1D8-AS1, TMX3, ROCK1, ZNHIT1, BCL2L14, SNAI2, NDUFV2-AS1, RNU6-323P, FBXL17, ENSG00000279296, ENSG00000215409, SMAP2, ENSG00000273066, B4GALT4, AARS1, MEGF8, ROBO3, DPY19L3, TMPO, PPP2R2D, CCDC192, TCAM1P, SLC7A10, GRIA2, HNRNPUL1,
ZNF397, AL353708.3, CEP135, FAM20A, Vault-3, DHRS2, EMP3, CAPN7, ENDOD1, HDAC7, ENSG00000254692, ASCC3, RRP8, ENSG00000264538, ENSG00000280302, ENSG00000251999, FENDRR, SRP9, ATF3, ENSG00000247199, CHD4, IGFBP6, HIVEP3, ZNF598, CWC25,
AHI1-DT, CLPP, ERI1, ENSG00000233058, NAGLU, PGM1, F3, SMAD9, KBTBD8, HDHD2, CCZ1P1, SEC23IP, MTARC1, CAMK1, SMPDL3A, TRIP13, MED18, RUVBL1, AP000282.1, WDR38, CDC45, WDR20, ABCC12, NBR2, CBX1,
AOC3, WDR25, RBM10, ENSG00000253669, SMIM1, HCP5, TRIO, ZNF146, RHBDD1, SS18L2, AC021087.4, ORC4, HDGFL2, RNU5E-6P, ENSG00000249623, CASD1, PPP2R3B, RTF1, CDCA3, SUN2, FGFR2, SIRT1, CENPP, NUP214, SUCLG2,
MRRF, FBXO25, ENSG00000227959, CCNK, PAFAH1B1, TOP6BL, MIR7845, LINC00857, DSC2, PLOD1, HERC4, GOLIM4, TOB1, GIHCG, ENSG00000234336, DDX59-AS1, SEC22C, AL357033.3, TBC1D20, CHCHD7, SLC22A11, KATNA1, RNU6-1231P, IGDCC4, CYP24A1,
NAA40, ORC3, CALR, CEP295, SPECC1-DT, NEK10, SKA3, KLHDC2, LOC100507562, ENSG00000264300, SMIM26, DEPDC1, USP2, LINC00473, PSMG3-AS1, SLC26A11, TNFSF12, BOLA3-DT, RASAL2-AS1, HIKESHI, TTC27, ENSG00000231160, HAVCR1, GINS4, ELOA-AS1,
STT3A-AS1, ACSL3, ENSG00000228327, GORASP1, WDR82, C5orf63, RNVU1-19, LOC101928525, HERC6, KRTCAP2, MARCHF9, EVA1A-AS, SPATA18, ALMS1, SNAI3-AS1, MIR375, SPP1, INO80C, STK31, NHLRC3, LRP1, TNKS, AP4S1, ELP1, RELCH,
ENSG00000261045, RASA1, LOC105274304, EPN2, RDH11, FRS2, PES1, MCC, NOP9, THTPA, ZNF669, LOC102724159, ZSWIM9, HNF1A, ITPR2, HOTAIR, FIGN, AAGAB, PUS10, TTC23L-AS1, ANKRD31, IMP4, TENT5C-DT, HSPE1, AC009133.4,
PLEKHG6, ST3GAL2, ENSG00000269590, ZNF500, SLC9A6, USO1, VPS51, NEDD4L, Z97653.1, CASP2, SNHG15, RN7SL635P, JADE1, POGLUT2, THOC2, NR1D1, FABP5, MEIS2, PKIG, ZNF169, RPL36A-HNRNPH2, SLC39A9, AL023806.1, BORCS5, GLS2,
CRIM1-DT, ELP3, LINC02210, KANK1, SNRPB, EXOSC4, PRDM16, CSNK1G2, DCAF16, POP1, DYNLT2B, COX7B, DCLK2, SAR1A, DPM1, RNASEH2C, ENSG00000253428, RAB35-AS1, ZBTB35, SNHG11, ENSG00000257052, SLC39A1, ST6GALNAC6, UCHL3, HYAL2,
ENSG00000224758, ITK, PIGM, AC026401.1, INTS14, QTRT1, TTC38, RHOBTB2, LPIN1, KIAA0319, PHYKPL, DAXX, GRASLND, TBC1D15, ENSG00000255400, NRM, RPL35, GFM2, RAB3C, EPN1, DZIP1, RPL18, ENSG00000276418, FMNL2, UBN2,
STMND1, RANBP2, MRPS33, MAST1, ZNF778, MPDZ, OLFM2, AGBL5, SLC27A3, HNRNPA3, POU6F1, UVRAG, EMC1-AS1, MYCBPAP, AC005288.1, ENSG00000283321, AC069234.1, ACYP1, RSL1D1, CEACAM16-AS1, ENSG00000273015, AP001178.3, NSMCE1, NOP2, TMEM87B,
SCAF4, TMED2, LOC105369167, APPL1, HES1, NAA35, PSMB8, MRPL3, NTRAS, C1orf56, CLCN6, GSK3B-DT, AP1S2, ZFP1, HLA-F, CEP83, FCRLA, SPEG, CTSS, PPIF, MRFAP1, HOMER1, MZT2A, ZNF10, TRAPPC6B,
AP001062.2, NUDC, AC004233.3, SF3B1, GINM1, PALD1, PGM2, EFL1, AC144450.1, ENSG00000279259, RAB13, EED, PHF13, ENSG00000230647, ZNF317, CCN5, ENSG00000272933, STAG2, C11orf68, LIMS1, ARMC5, AZI2, TMED8, PRR23A, CDKN1B,
PRICKLE2, ENSG00000283229, SERPINB1, SMIM12, CRYBG1, MIR100HG, UGDH, PUS7L, TPD52, TIGD2, PEAK1, KIAA0753, RAPGEF2, DHRS7B, ZNF396, AC211476.2, NCSTN, CRISPLD2, SNAP47, RNF135, TRPC4AP, PPP2R5E, CR1L, LLGL2, AL135902.2,
TSPAN12, RN7SL132P, AL358933.1, GRHPR, SSR4, HLA-DMA, SLC35F5, UBL5, TMEM14B, OGT, TENT5C, NEK3, ADGRG6, PGBD5, ADTRP, RN7SL346P, AEN, ACVRL1, PRR18, TMEM154, MADCAM1, MIR301B, CCDC88A, ATP2B1, SELENOH,
ARHGAP26, NDUFA6, RPL32, GTF3C4, NGRN, CCT8L1P, ZNF260, RPL36, CCDC148, ENSG00000229931, FAHD1, MPV17L2, RAB24, FBXO32, INTS5, CALHM2, TTC17, UNC45A, FUT5, SPOP, UBA1, ENSG00000213234, CLDN1, ZNF582, AVPI1,
CPEB2-DT, C9orf72, EIF4E2, TMEM109-DT, TIGD6, ZNF19, RMDN2, ALDOA, TTC36-AS1, AC064801.1, LZTS2, GNA11, HPGD, ZNF493, TBCB, FAM110B, PDE3A, ST3GAL5, YAP1, SLC39A3, C2orf15, ABCC5, C9orf163, TTLL9, CIP2A,
ENSG00000255121, YIPF3, DSTYK, THOP1, AP001267.4, FLCN, MRM1, GALNT11, LPCAT2, AC019211.1, SKIC3, ZNF888, FADS3, ENSG00000237980, ENSG00000249249, ENSG00000279886, KDM3A, RPL26L1, AL512488.1, C8B, ZNF470-DT, FLG-AS1, RPN1, ZNF655, RALGPS1,
ENSG00000224418, LYSMD4, SLC4A1AP, SOS1, CLASP2, FKBP15, EXOSC1, DDX21, AC092143.2, ANTXR2, ENSG00000268643, MIR27A, PRPF4, ACKR2, CDIP1, TLE5, RGS5, AL645939.4, RABEP2, KCNH1, ENSG00000259500, PORCN, ZC3H14, LCMT2, DDX24,
AK7, TOMM7, PXMP2, ENSG00000251003, RPAP1, FNDC11, LOC124903420, MTMR3, ESYT2, TSPAN14, TMA7, ZNF417, PLEKHG3, ANKRD36, B3GALT9, ENSG00000233509, SARAF, ENSG00000228839, AC005520.5, MVK, TSLIG2, ENSG00000246323, SUGCT, NBPF15, CAPN8,
LCN15, AVPR1A, ERI3, SEZ6L2, B9D1, BTBD16, KIF17, DHX58, CD19, SSBP1, ABHD17C, EPM2AIP1, HAGHL, ENSG00000254979, TUBGCP5, ENSG00000224441, ART4, NUP50-DT, IER3IP1, SERTAD1, HAS2-AS1, RPRD1B, ENSG00000224806, ZNF865, PIK3CD,
TSC22D2, BTG2, DNAJB11, H2BC13, TFPI2, RUSC1-AS1, INSIG2, KLHL32, JAK3, TRAF7, AC105935.1, PLPPR1, IREB2, ENSG00000280161, MICAL3, SNHG4, COPG2, ENSG00000262304, PDXP-DT, ACP1, ELOVL7, ANXA11, SIX1, PEX11A, PRKY,
ITGB2, YIPF2, GDAP2, UPP2, FAM3C, EXOC7, TMEM232, BAZ1B, SMARCAL1, STEAP1, PRIM1, ENSG00000225762, IKZF5, C1S, KDM8, JUN, TTK, DYNLL1, SPAG7, NPRL3, CDHR4, COPS4, FAM86JP, ENSG00000217801, HOXA3,
KHDC1, PPP1R18, IRF1, FLNC-AS1, MORF4L1, NEK9, KANTR, ANKRD34C-AS1, FDXACB1, BLOC1S6, WAPL, ZRANB2, SH3KBP1, AL355001.2, MANBAL, LEF1-AS1, DYRK2, ACTR2, MIR152, SLC2A8, CSPG4, MFGE8, ADGB, CDKL3, LINC01431,
BNC2, ASTN2, SLC35F6, TTC3, TMEM127, AC011468.5, ERF, FAM13A, SELENOV, RPL3, B4GAT1-DT, TRAF3, SGMS1, AC019131.1, SGPL1, ENSG00000213539, RFESD, ENSG00000271538, RPS20P29, LINC01291, PKP3, YBX3, TRBJ2-6, SH2D3C, IFT74,
CAPZA1, ZHX1, GABRB1, DHX57, HSD11B1L, METTL8, FBXW11, IPO4, LOC124904686, COQ10A, TECPR2, RBM33-DT, MED6, ENSG00000237259, TXNDC12, DIP2C-AS1, RNU6-567P, DORIP1, LIMD1, AL161772.1, CDK8, PLEKHG4, GPR158, PIAS1, SDCCAG8,
DDX60L, NSRP1, MRPS30, CLUH, NFKBIZ, FAM117A, SLC30A9, DHRS13, PRR3, PHKG1, ENSG00000232702, LINC00574, ZFAND1, MIR6853, FBN1, COLEC11, RGS10, ENSG00000270149, AC005523.1, PRODH2, WNT11, ACVR2B, LRP5L, NPC1, SLC25A25,
TRBV12-2, LINC01619, EMC4, CENPO, DDAH2, TRAF1, RBAK-RBAKDN, NIT2, MIR5708, RPF1, AC011498.1, EXOSC2, AC080013.5, RN7SL621P, AL157813.1, U8, EFNA3, SENP3, CCT3, CD164, MRPL43, BRD9, LPCAT4, STN1, AC091045.1,
TULP3, FGFR1, NOTCH2NLA, CUL4B, CAPN10-DT, AC073508.3, SDHAP2, CHD3, HECTD4, SMIM29, AC067750.1, ZNF384, AL451137.2, ENSG00000245750, COPS5P2, CFAP54, LOC100289230, ENSG00000230641, AC005162.2, LOC100131496, MYH9, OAZ2, NETO2, AC091820.2, SLC35A3,
OR2W1-AS1, HERC2P2, LOC100652758, SLC30A4, ZNF445, PPP1R16B, ENSG00000283528, TRIM41, ZFP30, ENSG00000263884, EMG1-1, LRRC8A, REEP5, HACE1, HAND2, SLCO4A1-AS1, SNHG26, ENSG00000254244, STAT5A, ENSG00000269388, ENSG00000255045, PSME3, GCC1, AC027031.2, MIR6815,
ITFG2, SBNO2, PRKD2, ERCC6L2, CDC25B, UBE2G1, DDX1, MISO1, GTF2IRD1, BTBD8, CAMKK1, PARVA, POLQ, LINC02482, AL137856.1, KCNK2, MYO3A, SCYL2, SORL1, ZBTB33, GPX8, INF2, TRIP10, G3BP2, TRIM47,
ENSG00000230500, ENSG00000257155, DAO, AC078846.1, ENSG00000257379, ENSG00000267059, ENSG00000228933, CFL1P1, ENSG00000266969, CADPS, WARS1, DDHD2, ENSG00000226853, CYLD, ENSG00000280426, CETN3, MRPL58, GPR135, LOC124902629, ENSG00000237276, ME2, TDRD7, ULK3, UTRN, PSMB7,
TMEM240, AL121790.2, ENSG00000234695, DUT, CACHD1, RNA5SP283, ATP5MG, DENND5B, RBM15B, AC092435.1, RNF185, MAP3K5, ZNF875, ZC3H7B, ABCC9, NIN, RLIM, AP002478.2, ZBED3-AS1, HILPDA, IVD, ABRAXAS1, HIVEP1, RNF7, NPPA-AS1,
THAP12P3, PEX1, TTLL12, MIR149, HPF1, CAB39L, LAMTOR3, TYK2, PHETA1, VAX2, RNU7-27P, ZNF706, TK1, FRMD8, E2F4, TASOR, SGSH, CFAP68, C12orf57, ZNRF2, KRI1, RBCK1, TBX18, C2orf72, PSD,
RPL7P30, OAF, ENSG00000275674, AC114489.1, CNOT9, NMT1, UBE2L6, MTCH2, EXOC6B, ZNF25-DT, QSER1, LURAP1, EFCAB11, SRP54, SSPN, DNAJC27-AS1, KNOP1, HOXC5, MROH8, RALBP1, MBP, MRPL18, ENSG00000261147, AC006449.2, DBN1,
TMEM52B, ANKRD52, ERCC6, MIR1302-3, HNRNPLL, PDLIM7, MATN2, COG4, CLPB, DDIT4L, COA6-AS1, BCAT2, BCDIN3D-AS1, ADGRE2, PIGK, CGGBP1, AC091271.1, SF1, RAE1, SERPINE2, AC106028.2, ZNF182, MIR4281, NFATC1, SLC4A8,
LINC00351, ATG9A, RIC1, KCTD21, HIGD2B, FAM53A, MIR3190, GPSM1, SH2D6, DMXL1, PHF21A, PPP4R3A, ATP11C, EBLN3P, PGK1, RPS26P9, RERG, DCAKD, LARP7, EPSTI1, CCNO, AC006157.1, EVA1C, NTNG2, IER5,
RAB5C, ABCA6, RHOJ, AL391262.1, UBB, AC068675.1, SCOC, LEF1, HUWE1, ATP13A1, FGFRL1, PHF20L1, RASGRP1, PARD6A, F2R, PLCD1, BNIP1, PHLDB1, HSF2, SCGN, AP000431.2, PCBP1, ERCC2, NUDT16L1, COPS3,
FBXL7, NAPB, ZNF587B, ANO7, UBA52, MFSD2A, LINC02615, HAS3, PDGFB, PLEKHF2, TMEM59, HS1BP3, ACSS1, BTBD3, EXOSC7, ZSCAN25, SYS1, BBS10, EPHX2, CATSPERG, AC005746.2, EFNA1, ENSG00000244490, SEC14L1, UNC13D,
CDKL1, MIR4783, ARL2, AC005703.1, ANAPC10, ANXA2R, ZCCHC2, AL512506.1, TMEM219, TBX5, NFE2L1-DT, AP001269.4, PKD2L2, RANBP1, AP4E1, PRH1, RNFT1-DT, LINC03040, C11orf24, ZNF511, LINC02798, NBEA, ENO1-AS1, LINC00667, ITGB1,
SLC25A13, ENKD1, SLC38A4-AS1, GPR37, ENSG00000235563, NDUFAF7, AC007493.2, AL592071.1, TNFRSF19, KAT5, ENSG00000229143, MAPK1, ENSG00000224637, TICAM2, MIPEPP3, HMGA2, SBNO1-AS1, MTHFD2L, FARSA, AL157888.1, ENSG00000250938, AL359317.1, JKAMP, XBP1, RSU1,
CNTN2, TLCD1, PLEKHG5, NDUFB5, MIR4733, ARAP3, FBXO33, SLC4A2, RNMT, LINC01273, PLA2G4E-AS1, CRIPTO, WDR74, LINC00161, PSMA6, NEO1, MMP11, LINC00485, CEP95, NEURL3, PARP12, PIGO, AC026770.1, ENSG00000261349, ASPH,
EPHA5-AS1, AC011731.1, SASH1, SRRT, MLLT10, ENSG00000272438, CFAP119, ZNF503-AS1, ASS1, UBC, ATG3, ENSG00000267764, TSGA10, ADAT1, AGBL5-AS1, ENSG00000265897, DENND2D, METTL3, MYC, MFSD11, POLN, ENSG00000272679, ENSG00000233275, ALYREF, MIR1322,
CIAO3, NOS3, TCHP, ENSG00000238045, SRSF9, OPRL1, TERF2, SFXN2, MED20, ZEB2, MYCL, AL118556.1, CEP89, PPP1R14B-AS1, ZNF575, COPZ1, DCAF5, ENSG00000246334, LAMTOR4, ENSG00000225914, AC133919.2, ECI2, FOXP2, FABP1, TMEM115,
RCOR3, RPAIN, HACD3, LOC124906343, SNTB2, ENSG00000252192, LAMA4, MIR3137, ARRDC4, ARHGAP44, OAT, OSGEPL1-AS1, RAB35, PLEKHB1, PCCB, RUBCN, NR1H2, TPP2, EID1, NSUN3, SMPD3, CXCL3, GOLGA7, PDLIM5, AL449423.1,
AL121992.2, GRIA4, RRAGA, RIOK3, MED7, CGRRF1, MIR23A, HINT1, NAMPT, MIR145, MRPL9, H2BC11, LAYN, PURB, LATS1, AL161937.1, FRRS1, MAGI1, LOC124900637, HDGFL3, PPP6R3, VWCE, SNORD93, OVCA2, AL137071.1,
PAMR1, ENSG00000271784, COMMD3, IKBIP, AMER1, ENSG00000257135, U2SURP-AS1, HCCS-DT, NDUFS2, CTH, UBXN2B, ENSG00000237888, PHACTR2, ZBTB1, ESS2, ENSG00000270607, CTBP1, CHURC1-FNTB, FBXL12, IL17RB, IMPDH2, ENSG00000226944, FZD4-DT, NAGK, NOP14,
AC243571.2, XPO4, C19orf73, LOC124900193, MATN3, RYK, TIMM17A, KPNA4, GNAI2, FAM171A2, ENSG00000223401, MIR7150, MUTYH, LHFPL5, GJA5, EHHADH, MPP7, RPS26, SERTAD3-AS1, ENSG00000270761, AC116036.2, RIMS2, ENSG00000218586, IRX5, DENND2B,
NSUN5, EXOC1, BCL7A, SNORA26, AL355073.1, SNRK, SEC24B, GMNC, AC007834.1, NCBP2AS2, ASB16, SLC20A1, CACNA1G, VAPA, KDM7A-DT, NARS1, Metazoa_SRP, ARTN, MTAP, ZNF664, ARMC8, CLP1, RPS18, ENSG00000266373, LINC00706,
HERPUD2, ILF3-DT, BRCA1, WDR4, AL513211.1, ZNF296, ENSG00000231441, LTBR, TRMT10C, HOXD8, ENSG00000225975, CHRM1-AS1, CNPPD1, TIGD1, LINC01703, PSMD14, PAN3, ARFGAP3, NR3C2, LRWD1, CELSR3, LINC00612, FLOT2, LOC102724624, PCSK9,
ENSG00000228242, FAM241A, LURAP1L, VIL1, EPB41L1, CTTN, BKGD, EME1, NDST3, CLIC1, CCP110, RNF215, DHX16, ENSG00000224063, SNRPA1-DT, AC005256.1, ARMH3, THADA, RPL12P3, MTHFD1L, LINC03235, AKAP1-DT, SLC6A8, AL008718.2, PMEL,
AL118558.3, ENSG00000233902, CHP1, IQCB1, ZNF746, AL590787.1, CFLAR, RRP1B, TMEM126A, ZSCAN30, CSNK1A1, ELP5, ENSG00000280331, ODR4, SPON2, RAB29, AL357140.2, SEC31A, LGALS9, DPY30, CEP164, CORO1A, AC007686.3, RABL3, MASP1,
CTBS, BAG6, CDA, SLC44A2, PRAME-AS, ZNF341, NUDT2, FBXW5, WDR19, ENSG00000266501, CWF19L1, NHP2, LINC00921, ENSG00000218350, ADAMTS3, PIN1, HNRNPUL2, ZNF280C, PMS1, QPRT, CAPG, ENSG00000280916, HAUS6, RPP25L, SSPN-AS1,
ENSG00000268364, MALAT1, LINC00680, DAP3, RPS2, GPR137B, FADS2, IL1B, ZNF432, SHROOM2, KIF2C, TSPAN13, ZNF195, PTPRK, RPL11, ATL2, MED24, FBXL6, ENSG00000255835, HPCAL4, LINC00937, ZNF207, ANKRD36B, CYC1, ORC5,
LINC03052, GPT2, EPHA1, ENSG00000233483, GPR160, LINC01331, LINC02288, CRPPA, RPS17, FAM53B, LUZP1, PRR5L, AP003068.3, MYL9, FBL, LINC02453, ENSG00000267280, ENSG00000271938, DHCR7-DT, KCNG3, IFT20, ARF5, STXBP3, SHANK2, PLAA,
COG2, NALF2, DYNLT3, SDAD1, TLX2, LINC00316, LOC105373496, UBE4B, MGA, SEMA4C, MYL12-AS1, HPRT1, ITIH4, ENSG00000251161, RECK, PERP, ACAD8, PARD3B, KIF9, ETFBKMT, SCRN1, NICN1, HLA-V, AL356019.1, SMAD4,
SEPTIN7P1, CHRAC1, ISLR2, GUSBP2, GRM3, SYMPK, GDPD1, SKA2, AL162231.2, CATSPERD, ACTL8, AC233280.1, ERRFI1, BOLL, DBNL, ENSG00000258457, SNTG1, ENSG00000233627, ENSG00000272556, ABHD17A, KRT80, COPB2-DT, NODAL, DISC1, AC093904.1,
AC083900.1, AKAP9, WASHC3, SAMD14, PPP1R13B-DT, MIR130AHG, NAP1L4, MARCHF2, HERC1, POR, MAZ, LIF, ARHGAP19-SLIT1, CORO7, RPEL1, PFN2, DEPDC4, PPP2R3C, SMPD4, ENSG00000261202, MRPL1, ESR1, LINC00216, ENSG00000255182, IL1RN,
ATP6V1A, RBM15, DEXI, SVIL-AS1, WAS, TSSC4, GNG12, ALPK2, DENND3, GPX4, ENSG00000231369, LAMA2, ACSF3, CHMP2A, KDM5C, PROCR, UQCRQ, MX1, HYLS1, SEPTIN7-DT, SRSF8CP, SPATS2, ENSG00000232624, TRIDDENT, SLC24A3,
EIF2S2, LOC105370024, ZNF816, PEX6, PPIC, GLUL, RAB11FIP1, MIR3913-1, MED22, GFI1B, EP300, TMEM209, THNSL1, ENSG00000254064, CD37, GPRIN1, PROS1, PAPSS2, ENSG00000275688, ENSG00000270775, TAPT1-AS1, ENSG00000197536, AC010761.2, LEPROTL1, PIAS3,
MVD, AMPD2, MIF, VPS8, FNBP4, ZBTB11-AS1, ENSG00000260219, USP3, POLR2H, MUC1, AC104985.1, HDHD5-AS1, LENG1, RFXANK, PRRT2, SCG3, DPYSL3, MOSPD3, CDKN2AIP, VEPH1, CDR2, MCM9, OLA1, SLC25A19, DNPH1,
ENSG00000283196, ELFN2, TGOLN2, ST8SIA5-DT, PABPC1L, SERINC1, RGL1, CMTR1, BCDIN3D, RND1, ZNF808, TRDMT1, BLOC1S5, SP100, C2orf42, ENSG00000279725, ENSG00000270982, FOXR1, HHATL, ASXL1, LHFPL4, CNOT8, ORC6, MIR4736, RTTN,
KLHL18, AC093152.1, LPP, GARNL3, AC118754.2, JAGN1, LRFN2, AL442128.2, SLC5A2, SNAPIN, P2RX6, NAT14, CITED1, EPB41L2, STX6, ENSG00000224311, TRABD-AS1, ENSG00000229862, CCNC, PACS1, FAM120B, ACO1, STARD9, ZDHHC21, HMGXB3,
SETDB2, FANCM, ZKSCAN2-DT, EEF1A1, PIRAT1, C1GALT1C1, CSTB, ZDHHC5, AP003680.1, TRNAU1AP, MYCBP2-AS1, DLG1-AS1, FSTL3, ANKRD9, ACD, SAT2, KLRD1, MRPS34, AOX1, PAQR7, GOLGA3, CD109, LYAR, ADRA2C, MRPS18B,
ZNF792, RNY3, CT75, NOL10, PTPN4, POLR1C, EIF4H, RBKS, CRYZL2P-SEC16B, ZNF213-AS1, MAP7D2, GDPD4, MYO5A, PPM1J, TXNDC11, EDC4, RNASEH2A, ENSG00000272562, ENSG00000260233, ENSG00000225446, PTGES2-DT, GCA, SNRNP200, RPS10-NUDT3, HEXD,
KRT81, STK10, RBM25, AL022315.1, CACNB1, ZNG1F, CERS6, SLC25A15, AC012313.9, AC134772.1, CARMIL2P1, CEP57, DOP1A, OMA1, SUN3, ZPBP, TMEM242, ATP6V0A1, ENSG00000229167, SH3GL2, KAT8, CATSPER2P1, SNX22, ENSG00000283529, CETN3-AS1,
C16orf95, WNT10A

Factor: ETV5 (ETS variant transcription factor 5)
